Factor: ZBTB17 (zinc finger and BTB domain containing 17)
Organism: Homo sapiens
Source: GTRD 20.06 (part 4 of 5)
Method: at least one ChIP-seq meta-cluster of the factor in the promoter, -1000 to +100 bp from the transcription start site

Bound genes, continued:
RTCA, NUDC, ENSG00000272081, LINC01686, HOXC13, ENSG00000249352, TTC13, ARMC12, BCR, MTND5P11, ZNF566, SPATA31E1, CLDN6, FNIP2, MIR6068, AMPD2, RTN4RL2, CHRAC1, RUMY2, TEX15, MORN4, CAMTA2, REEP2, ZNF45, LMO2,
RPS21, SIRT5, ENSG00000280414, DSC2, TMEM121B, RHOT2, NKIRAS2, PPP1R2, MFN1, ENSG00000273084, ZNF561-AS1, ENSG00000234336, ENSG00000229291, CEROX1, ADGRF3, TMEM50A, EMG1, RNVU1-26, KSR1, C1orf56, MAGOH-DT, ID2-AS1, ENSG00000139323, AC008763.1, ST3GAL2,
HMGA2, ARHGAP32, SLC12A2-DT, FLII, PNISR, MIR6876, STK17A, AC242426.3, KLF5, SEPTIN10, WWOX, LINC01909, MIR3188, MIR4710, ADAM23, MT-TN, GIRGL, TRABD, TAGAP-AS1, MRRF, TAF15, STOX1, HMGCL, LOC124903523, COMMD6,
SLC4A2, FKBP7, SUZ12, SDCCAG8, GARS1, AC012640.3, TTC36-AS1, CARNS1, STEAP2, AL031665.2, MAGI3, SLC25A19, NEDD8, ANO3, DTNB, SAMD13, SCAF8, CCDC125, NEK2, LINC01775, WWP2, GNAS, TMEM131, NPHP3, TRIM59,
SEC22B, ZFPM2, FAM114A2, MRGPRG-AS1, SESN1, PRKN, RAD50, CNOT12, NF1, E2F8, ENSG00000283234, RER1, PFDN2, MIR4999, DLGAP4, MYNN, CABIN1, CTF1, STRADA, ENSG00000272752, HSD17B14, SKI, RBM43, INO80C, MCM8-AS1,
IFRD1, IGSF11, PLA2R1, TRPM4, ESRP2, TRIM36, MTMR9, STARD10, PDCD10, CTNND2, RPS26, CKLF, PSMA5, TTLL12, TAF10, ZRANB2, ZNF644, ACSF3, AL121761.1, SEC63, TSC22D1, ZDHHC3, PSMG4, CSTF1, GPATCH4,
PDZD2, ENSG00000228667, MIR4669, CDH18, MIR3663, CFAP65, RN7SL774P, NCSTN, ANKRD20A5P, ACO2, SNRPD3, H3C10, SPTSSB, PTPRG, FGF18, PJA2, ABHD13, SAE1, HARBI1, TRIM2, AC020656.1, LINC00870, IFT46, MUCL1, ATXN1L,
PTGES3P4, ENSG00000248840, KPNA4, NICN1, GADD45B, LINC02971, AKAP7, ZNHIT3, ZC3H4, SGK2, PLA2G2E, ZNF143-AS1, NDUFC1, TMEM125, H3C9P, DENND5B, RAD17, SLC39A5, ARHGAP40, NTHL1, PLEKHG2, RPL36A-HNRNPH2, CRY2, BTBD10, COTL1,
TDRKH-AS1, ENSG00000267140, LIX1L-AS1, SART1, LOC100422399, TRPM7, PEX14, ATXN2L, TRIO, CLK3, GLUD1P2, VIM, ENSG00000254010, RN7SL79P, TRMU, NUFIP2, IL1R1, SYNE2, CEP350, F3, MED29, AL121985.1, ENSG00000227227, TMOD3, RNF187,
DLAT, PTRHD1, MAK16, METTL6, ENSG00000261202, DCLK2, TSPAN4, PIK3CA-DT, DYNLT2B, PGD, ENSG00000224040, RAB27A, GRK6, NPL, WDR46, ADGRE2, COQ4, AC121761.2, TOR1AIP1, VARS1, RNU6-1160P, VAMP1, GAL3ST1, MAP3K1, TLR5,
CCDC171, ZNF771, UBE2V1, PRKCD, ARHGDIG, ENSG00000237054, MRPS23, HNRNPUL2-BSCL2, ENSG00000230630, SELENOW, SUGT1, TRIM55, PPP4R3B, GOSR2, H2BC9, ACAD8, TREX1, ST6GALNAC4, BTRC, LTBP4, PSD2, DCUN1D4, AP2M1, L3MBTL1, ENSG00000277108,
MAIP1, POLR2F-AS1, CDHR5, XNDC1N, GPAT3, ZNF225, PGAP2, FYTTD1, LINC02724, GARNL3, CBX2, DNAJC11, FKBP10, GPN3, SMIM2-AS1, MSTO1, PLEKHG1, TMIGD2, ZFHX3, ENSG00000280152, DUSP9, ZCCHC2, FCHO1, ENSG00000230061, PDE9A,
ENSG00000255790, AL137060.3, EIF5AL1, SAP18, SERTAD3, SOBP, BMI1, KCNJ5, DOC2A, ODR4, DLG1, NLK, SMS, ENSG00000262660, DIXDC1, PSD3-AS1, IVNS1ABP, SRA1, POGLUT1, LURAP1, TM4SF4, PLD3, PDLIM1, ARHGEF10, RTN4,
SRRM3, LSS, MFF-DT, DUS1L, SHOC2, CFAP96, NSD3, TBKBP1, SPATA3-AS1, SLC2A3, IZUMO4, SLC25A44, AFAP1, SLC44A2, IPPK, COPB2-DT, XPO5, KIF20B, LRRK2, GPBP1L1, MRPL57, ENSG00000283299, SND1, BLTP3B-DT, ENSG00000224093,
NAP1L1, BRD2, DAP3, HTR5A, PGF, SLC30A4, HEATR5A, HOXA10, ENSG00000234279, AC090617.1, CROCCP2, PBX2, TRAPPC5, AMACR, AL359397.1, SNORA24, MBD1, LUC7L, LGR6, PTGES3, ITGB2, PEG10, MLLT3, PPP4R3A, ENSG00000258592,
TP73, UPF3A, SLC22A20P, ENSG00000282870, ANAPC2, PARPBP, CRLS1, PNKD, MYO5B, LINC02863, FAM161A, LMAN2L, MTHFR, SYT11, AC006483.2, AC008897.2, HEY2, RASAL2-AS1, LOC105373974, PGBD2, COQ2, SEC61B, RNVU1-2A, VDR, ENSG00000260498,
DPY19L4, OGFOD2, C2CD5, RRP36, TCTN1, PABPC4, SPTSSA, LINC02039, PEX6, CPEB1, AL160408.2, EPRS1, ROR1, FBXO28, PPP1R35, DCLK1, LOC100506235, LDAF1, ABRAXAS2, PYM1, AC116634.1, SHH, SLC27A4, ENSG00000232912, GTF2H3,
PGM5, TULP3, ISL2, GOLM1, ZNF232, AC010336.1, MAPKAPK5-AS1, GPSM2, AL583722.2, TBL2, ITFG2-AS1, SLC50A1, KIFBP, SAR1B, ZNF280C, CUL4B, NAA60, MXD1, AC002310.2, EFNA1, RNU1-38P, MIR4298, ULBP3, EFHC1, LINC01779,
ATG101, EIF2B4, UTP4, SULF2, RAD21-AS1, SNHG15, H2BC5, UGCG, ENSG00000228814, TMEM167B, PTPRD-DT, CLN6, H2AZ2, PLA2G6, DCTN4, AL355472.2, AC025437.3, NT5C, OPN3, AGPAT5, PUSL1, ANTXR1, LOC124904613, RCOR3, CENPU,
AL121655.1, ANKRD13D, CASZ1, ENSG00000228288, PLEKHB2, MAP3K19, ITM2C, IGSF3, MAP7, RRN3P1, CPM, FGFR1OP2, ABITRAM, ZNF304, NKAPD1, DCUN1D2, OSBP, SH3PXD2A-AS1, SLC44A3-AS1, RGS4, AC110769.2, GDPD5, ENSG00000273340, SLC1A1, ENSG00000265799,
BAG1, SLC5A4-AS1, ENSG00000269859, FAS, ENSG00000272146, DLEU2, TP53RK, TARS1, UROS, RPS3, STIM1, MRPL15, CGRRF1, YBX2, SNORA14B, ENSG00000231856, RUNDC3B, CNTNAP2, AL096869.3, COMTD1, GSTP1, CLIP4, LRP2BP, PFKP, S100A2,
JAGN1, SRRM1, ENSG00000279613, ISG20L2, OST4, ANO9, ENSG00000111850, UTP3, BICDL1, SRSF10, ENSG00000162840, ENSG00000275646, AC016700.3, ANAPC10, SCAT2, LOC100506444, ENSG00000111671, FBXO9, PCDHB7, GSTK1, INTS4, DHCR7, SS18, SLC22A4, OSCAR,
ENSG00000277444, AC009093.4, FSTL5, PCNX4-DT, HEXIM2, ZNF589, MYL6B-AS1, AC244517.11, CCDC86P2, STAP2, ENSG00000258539, TFRC, ENSG00000258446, LIG1, OTUD6B, LINC00877, ATP6V1E1, METTL1, STING1, AKR1C3, ELOVL4, CNNM3, MORF4L2, CRELD1, ASPG,
U2AF2, ALOXE3, SLC12A5, BTC, AC012317.1, ATOSA, UBLCP1, RN7SL659P, PDIA6, GUCY1B1, DDX19A, PAN2, DMAC2, DHCR7-DT, DENR, DEXI, CEBPA-DT, HSPA8, CCN3, LOC101929269, RBIS, NIT1, FSTL3, ENSG00000156273, BRINP2,
PRR5L, ENSG00000261235, C11orf24, SNAPC4, SLC35A1, TMEM230, C5orf15, S100A10, B4GALT2, CHPF, ENSG00000259685, BMS1, TTC9, NBPF25P, TMEM254, ENSG00000228432, BCAP29, OSBPL10, RNU4-72P, RICTOR, ARHGAP31-AS1, KHDC1, LINC00881, SNORD59A, CCL26,
AC026202.2, SHANK2, TRPM8, FH, PPME1, NARS2, SLC25A37, FGFR4, DNAJB2, CHRNE, MAGI2, KMT5B, SLC25A40, AC068205.2, CFAP97, MED22, ZFC3H1, SMARCAL1, PRPF4, CXCL3, DDX41, TICAM2, DHRS12, FAT1, AC008403.3,
SEPTIN8, RANBP2, C9orf43, BNIP1, LRIG2, ZKSCAN1, ZKSCAN8, EPN3, AC017006.1, RPS20P28, AL132801.1, ENSG00000273249, CGNL1, LUC7L2, AC010976.1, RPL7A, LINC01275, COBL, KIAA1586, NEXMIF, DIABLO, EXOSC6, TOMM20, ATAD2, ENSG00000262099,
ST3GAL1, COX7A2L, ACHE, G2E3, CAMSAP2, BBX, POM121L2, PARK7, RUFY3, AL132857.1, HNRNPL, KAT5, SRSF11, FAM222A, DIMT1, RNFT1, DHRS1, AL121890.5, MRPL12, TYMP, FDXR, DCAF15, CFAP65-AS1, MBLAC2, WDR62,
SNRPF, PLCH1, RNU6-1276P, ALDH18A1, AC100835.1, PRMT5-DT, CEP43, DUBR, UQCC6, TTC14-DT, RGS6, STIM2, UFSP1, NDUFAF3, COPS8-DT, TRIM62, RNU7-27P, ANKRD33BP1, SNAI1, IKBKE, AC137834.2, KCNV1, SLX4, FKBP14, DHRS13,
C17orf114, SOX7, GALNT10, LCLAT1, KLHL35, VSTM2L, FGFR1, CEP250, SHC1, SF3A2, SRRM5, LCORL, FREM2, DPF1, FIP1L1, QKI, AC073957.1, ZNRD2, CEACAM1, SLC1A5, DYNLL1, ELP5, H2BC13, MFGE8, POLH,
PPP1R18, GNB4, CCAR2, AC090753.1, C1RL, ATXN10, TALDO1, JTB-DT, MIR4638, ENSG00000259421, HEXA-AS1, PTPN21, E2F6, ST8SIA5, HELQ, TLCD4-RWDD3, ENSG00000257379, CHLSN, LSM2, AL390816.2, RPL29, ENSG00000277782, GCN1, ERI3, AQP7,
AC010271.2, TBXAS1, KMT2A, CPD, PLEKHB1, TRMT61A, LITAF, CPT1C, AP006287.2, ENSG00000205622, MLH3, TRIM7, LNC-LBCS, GPR137B, RAB8A, COX6A1, ENSG00000263312, EXOSC2, LOC729654, RARS1, P2RX2, SGCZ, NR1H3, SNX8, LINC00632,
NUTF2, NOS1AP, KCTD21, MFSD2A, TTC23L, CHD1L, CPNE8, BOP1, ENSG00000237797, TMEM70, DUSP3, TTI1, RIPK2, DNAI3, DRC7, SERAC1, MYO1E, SYN1, PUS7, NDRG1, TGFBR1, ZNF584, ANKRD39, RECQL, RBM26,
ENSG00000254034, USP41P, WDR6, TXNDC5, LARP1, ZNF419, RUSC2, AGAP1, SLC1A6, PANK2, PCSK2, CCNK, NQO2, TSGA10, MRPS14, MIR3913-1, CHCHD4, NSMCE1, TRAV12-2, LBX2-AS1, CEP57L1, BOD1L1, TXNDC17, RWDD1, SLC25A45,
HTRA2, TRIM27, ENSG00000283142, TXN, CACYBP, DMAC2L, ENSG00000233806, LINC02482, HOXB-AS1, LOC105372988, RRAGC-DT, SLC26A11, CC2D1A, PSMG3-AS1, ENSG00000253549, IGFBP3, MIB1, TTLL5, IL17RD, PVT1, HLA-DMA, ZNF614, LY6K, RNF144B, ENSG00000219491,
RPGRIP1L, SPATA20, ENSG00000272710, ENSG00000257718, KDM4B, AL391069.3, IGFBP5, WTAP, NDUFA6, AP001596.1, MSLN, CSAG1, STAT5A, ENSG00000271443, AC234917.1, ATAD1, ANKRD19P, DUSP16, ABHD17C, VCF1, WDR33, FZD10, MC5R, ETNK2, AASDH,
INHA, UBB, SEPTIN2, RAB3C, GATC, BLOC1S6, ST7-OT4, SATB2-AS1, SNORA57, OAT, ADAT2, PFDN5, RNH1, S100A13, AL020994.3, CMKLR2, GBA2, ENSG00000216519, KCTD18, SVOP, RAB43, IRS1, AHCYL1, TMEM203, DCDC2C,
MIR4754, ENSG00000158747, USP38-DT, MBNL2, DDX3X, IKBKB-DT, ESYT1, MFN2, ZBTB17, IKBKB, SRSF1, ENSG00000214646, CHD9NB, TTLL11, MAP3K13, RHOJ, SRSF9, TRMT13, CHCHD3, RHOT1, HDAC10, ENSG00000228703, ENSG00000228782, DGKE, CD63,
ALKBH8, OAZ1, ENSG00000228201, CCDC34, ACTR1B, ATP8B3, AC004771.3, LRCH1, KIAA1328, LAMC1, PIERCE1, PACSIN3, ENSG00000267952, CCDC25, YPEL3, SNX10-AS1, SLC43A2, AP3M2, ENSG00000272994, DPF3, SMUG1, MTAP, AL022313.3, SNUPN, MIR200C,
C11orf91, PRPF40A, ENSG00000145075, GSPT1, ENSG00000279122, GABRA2, BLCAP, RMI1, TAS1R1, NABP1, AC008115.4, ZNF236, GABRB3, SWI5, RPL27, GNB1L, MCEE, TOM1L2, HOXB3, ADGRG1, SART3, SNX24, SMO, AC010198.1, AC109597.2,
GPR107, SOWAHB, CELSR3, SFMBT1, ASGR1, AP000692.2, FDX2, SRF, ENSG00000260861, ASF1A, PLA2G4A, COL8A1, MAB21L4, GOLM2, AL359232.1, SMTNL2, ING5, KIF1B, SKIC8, RPL5P11, RTL6, SNX7, ABHD17A, H1-10, EFEMP1,
LINC02961, GNS, BMS1P4-AGAP5, IRX4, AL355075.4, NEFH, HSPE1, CXCL6, ENSG00000239969, SERF2, SEMA4D, EFNA4-EFNA3, LINC01549, ENSG00000239828, ZNF580, RNVU1-22, ADH5, SCO1, MCCC1, MOCS2-DT, HDAC9, CENPT, ZNF746, SDHB, MRPS9-AS1,
CORO2A, LINC02733, TRIP10, NTRK1, HINT1, ENSG00000233766, SLC24A3, PMAIP1, DDX23, TOMM6, ENSG00000233008, NDUFA5, RHEX, ENSG00000253320, ANKRD24, TIMM8A, ERP29, RSPH3, UBTD2, NR4A1, PRELID2, PEAK1, WDTC1, PITX1-AS1, DIP2C-AS1,
ADGRB3, DNAJC25-GNG10, H2BC4, GALNT9, COLEC11, RAB3IP-DT, MIR320A, POP4, ZNF736, FAM131A, CAMTA1, AFG2B, SH2D7, VPS4B, ARID1B, TOM1L1, RAMP1, UBE2W, ACP2, CD300LD, FBXO7, SLC25A5-AS1, RNF14, TANGO2, ERCC6L2-AS1,
CDCA2, AL008733.1, ENSG00000244627, ACVR1, ADPGK-AS1, SNX25, DCP1A, SUSD6, ENSG00000269107, ENSG00000267375, ATP11B, RNU2-34P, PPP1R12B, GARIN1B, ZNF706, CLPTM1L, PNPLA3, AC013394.1, GRAMD1A, MRPL45, LINC03126, APP-DT, ENSG00000254363, MT-TA, PPM1K-DT,
FBXL18, ELL2, AC125603.1, ANKRD12, CHCT1, MMP11, ZNF296, RCAN1, DHX57, ENSG00000259984, LDHA, DNM1L, ENSG00000253120, ADTRP, TNNT1, ENSG00000237164, CYP27A1, GUK1, B4GAT1, AL357314.1, AC104187.1, S100B, CD58, BEND6, ENSG00000235050,
RNU6-1311P, POU2AF1, CASTOR1, GNG5, ENSG00000282995, FLAD1, AL109614.1, RBMS3-AS3, WDR5B, GLI4, ZNF222, TAB1, OSTC, PPP3CB, LIF-AS1, RECQL4, PSMC4, ENPP3, MIR99AHG, LOC124903031, CC2D2A, DHRS4-AS1, HSDL1, RPL17-C18orf32, LARGE1-AS1,
ENSG00000267047, DLX1, GABPA, TMEM41A, ENSG00000271888, ACADSB, FAAP100, SYMPK, DGKQ, FOXA3, LYRM1, FN1, ENSG00000272455, IL1RN, IMMP2L, ZNF214, PPP2R5B, TOR1AIP2, ATF6, ERCC6L2, AC011815.1, NECAB3, TSPAN10, RPL22L1, TMCC1-DT,
ARRDC1, HNRNPA0, STAG1, ATPAF1, BEND5, TMEM245, MTCP1, TOP1, ENSG00000262728, BCL2, ENSG00000276302, ZNF674-AS1, ITLN2, ENSG00000254973, ENSG00000260774, PSMD9, ZNF174, PRKRIP1, ZRANB3, UTP18, STON2, TRAM2-AS1, CCDC181, ENSG00000218586, AGA,
POLR2B, GSK3B-DT, LARP4, GREM2, ORC2, TATDN2, MARVELD3, LAD1, KLF7, RBM22, MARCHF7, CTSA, TRIM16L, AGO2, CYP4F12, PARP10, ZNF268, SNRPE, RNVU1-3, LINC01586, CSRNP1, DHX34, IRAG1, AL080276.2, AC078850.2,
ENSG00000265008, AL139412.1, ENSG00000241990, NDUFAF7, CCDC191, TMEM231, RALGDS, NDUFS2, TRAV8-2, ADGRG7, ENSG00000215380, CEP20, PARD3B, RPS27L, BPIFB4, SNORD104, KIAA0753, RSPO3, CRABP2, KDELR3, MRPS16, CEACAM16-AS1, AL583722.1, LDLR, LINC02139,
AC135048.2, ENO3, TMEM263, BTG3-AS1, ATXN2-AS, STIL, SH3BGRL3, SFR1, TEX2, ENSG00000256825, PDS5A, SDHAF3, LARS2, STOML2, YWHAQ, EFCAB14, REX1BD, FASTK, ENSG00000174840, RN7SL371P, YY1AP1, GTF3C5, BAG2, AMFR, WWC2,
FMNL3, ENSG00000175779, CTSV, MTR, ENSG00000273154, AMPD3, PIK3CA, NUP35, MAP3K7CL, ARL2, CCNL1, FTCD, PCDH10, MUC12, PSMA1, MRPL34, ZNF672, TBC1D22A, MAP3K7, MTERF1, CLDN7, CDC23, IER3, UBE2H, PTGES3L-AARSD1,
SAP30-DT, MED1, FBXW2, FUT3, LAMA3, JPX, NSL1, HPS5, AC010205.1, SH2B1, MAP3K9, ZNF687-AS1, ENSG00000228446, ENSG00000272259, ARHGEF17, STON1, PYURF, SUPT16H, ACIN1, RIPOR1, AC119427.1, RASGEF1B, SMARCA2, MKNK1, SIRT7,
AC079305.1, CD8A, ENSG00000279641, ENSG00000184068, MIR8059, AC125494.1, CHML, AC074212.1, JTB, ENSG00000212978, LINC00667, ENSG00000178130, SAP30, STAG3L4, AC011374.1, FLNB, AL356310.1, ZNF718, AC004803.1, MAP2K7, NORAD, ZNF354B, RETREG1, REXO4, ADGB,
ACAP2, NOP10, AC005597.1, AC093512.1, HACL1, TFAP4, PCGF2, LINC00898, MRPL38, BTG2, SNORD54, MAP1S, ENSG00000196295, SLC61A1, DDX20, SCRT2, PDE4D, KRT15, SELENOT, MIR3197, ENSG00000228111, MIR378D2HG, ENSG00000244619, TCFL5, NEO1,
ABLIM1, ZNF767P, EIF2AK3-DT, DDX5, LINC02372, AC027601.3, ENSG00000255234, LRGUK, ENSG00000278954, NAT10, PSMD2, BARX1, PPP6C, UBE4B, MPP2, USP35, ENSG00000267676, HBEGF, LRRD1, RELA, CDKL5, XIST, ERP44, USP12, TAPBPL,
PAAF1, CDC7, SSTR5-AS1, INPP5E, HEG1, LRRC26, PHPT1, PRMT2IP, ECH1, FUT2, TRIM24, SOS1, PLEKHA6, ZNF691-DT, FAXC, ENSG00000267737, COL27A1, AC020910.5, RPSAP31, NR2F2, ENSG00000257097, AC103591.3, CPEB3, DFFA, ZMIZ1,
CIAO1, RUNX2, CCDC177, COX10-DT, ZNF749, THSD7B, AC132872.2, SLC4A5, SESN2, CCT7, LOC100288637, CAND1, HADHB, PYGB, PGM2L1, AL360012.1, TMEM123, SLC6A15, C11orf65, AC022182.1, CIC, ENSG00000259712, ZSCAN30, TNK2, CAPN14,
AP000781.1, ENSG00000258655, DNAH3, RPS24, ENSG00000233695, AC008438.2, AL132712.1, GABRB2, FRRS1, CENPL, TMEM63C, AC103925.1, FAM8A1, ENSG00000228801, CDH20, ACBD4, YTHDF3, PRPF38B, RBMX, MRPL18, UBR5, AC015813.4, RIN1, H2AC7, AHNAK,
ENSG00000257135, RANBP6, IQGAP3, EMC1-AS1, GLIPR1L1, ZBED4, ENSG00000258704, VEPH1, SCAI, HIPK2, SS18L1, DCTN5, AFG2A, SON, CALB2, GGT1, TSPAN17, EBF1, SEC14L3, NCK1-DT, ENSG00000216523, TBCC, TRAPPC3, MDN1, BCL7C,
SMIM33, ELFN1, CLIP1, RNU2-23P, SZT2, AC093424.1, PCMTD1, ATOH1, SNHG4, VDAC1P13, RHBDF1, PTK6, ENSG00000259054, MYPN, HDAC3, EEIG1, AC123595.2, CEBPB-AS1, PFN4, PDE8A, HELLS, CASC3, AL133551.1, SPSB3, PSMD7-DT,
AC040914.1, PCNX4, C19orf25, RAD9A, PPP1R9B, SEC13, SAMD12, ANO6, TMEM109-DT, PRORSD1P, AP1G2, RPP14, DDRGK1, PPDPF, MAPKAPK2, PXK, MED9, BRPF3, SEC31A, ATP2C1, PRIMPOL, EREG, MOCOS, SOD2, AL138762.1,
TTC21B, ALPK1, AC100778.3, ST7-AS1, TSTD1, COSMOC, CHMP4C, ENSG00000259080, RNVU1-14, EFCAB7, HSD17B4, MIR4648, GSTA4, ANKRD36C, CHP1, CSNK1A1, MBD4, MFSD8, POLE3, TPMT, ENSG00000231916, SSRP1, ELF3, SLC48A1, NDUFA3,
AC005041.3, HOXD8, USP7-AS1, GDE1, ENSG00000273049, DLG3-AS1, EXOC8, FOCAD-AS1, IMMT, RAD54L, ENSG00000250900, SACK1H, ENSG00000274430, PWWP2A, ERVK3-1, CCNH, MED12L, ENSG00000258691, FHOD3, SMAD4, AC025766.1, RSL1D1, POLR2H, HOXC9, IGF1R,
SEPTIN7P9, ZNF224, POPDC3, JMJD1C-AS1, OLFM2, ENSG00000269516, RIF1, CLK1, METRNL, PTPRN, LINC02984, ANXA9, H3C12, AC116366.1, TIGD2, KIFAP3, AC068790.4, MIR145, PUS7L, VMA12, ENO1, AC091062.1, INKA2, COL12A1, ENSG00000177337,
TUT4, HAPLN2, AC027373.1, AC055717.2, ANKZF1, CST3, ENSG00000224321, EIF4B, LINC01410, MIR6775, NFRKB, RNF32-DT, LINC02026, PPP2R5A, AL133481.1, GABPB1, RAD51AP2, YWHAH-AS1, FABP3, LOC124901525, AL592431.1, LOC730668, CCDC90B, RSL24D1, CNKSR3,
MINDY2, PURB, WDR87, SP1, ATXN7L1, LINC02613, CECR2, NLE1, KCNA6, KIAA0930, CARMIL2, FBXO30, IL40, PSMB10, ENSG00000231154, FRG1-DT, MIR548AL, ARHGAP26, ID2, MRM1, MSMP, F2RL1, MMS19, ENTR1, LMBRD1,
SLC39A10, DENND4A, ENSG00000226659, POLR3D, AIG1, ENSG00000276784, AC211433.2, OGFR, PLOD3, EXOC2, STX5-DT, ISY1, NOTCH1, ALDH3A2, KIRREL1, HCFC1R1, ECM1, AP001363.2, TFAP2A, PER2, SIX1, ZNF165, MIR100HG, TK2, THADA,
MEX3C, SIX6, GALNS, MMP16, PGM2, NSUN7, CRYBG3, COX11, NUTM1, ING2-DT, UTP15, ENSG00000281311, WNT2, LOC107984948, FLI1, TRAPPC9, DNAJC4, SMC4, H2AC13, LIAS, ZNF627, ENSG00000279673, MIR375, HSPA9, WRAP53,
TMEM200C, ITGB1, ARF6, AC078929.1, SUPT7L, TRIM41, VAX2, TEDC1, DNAAF5, ENSG00000229931, ENSG00000256943, RNY3, SLC22A5, POLDIP3, NOS3, ENPP1, MECOM, ARHGEF19, MFAP3, AC026191.1, LMLN, PSMD14, DNMBP-AS1, SPACA6-AS1, LYSMD3,
ZNF680, C1orf50, PUM3, SPCS2, ZBTB37, ECD, PDXK, ENSG00000226200, MISFA, PNPLA7, DISP2, COQ9, TAF9, CNPY2, LINC01840, ENSG00000240050, IRF6, ENSG00000283563, LOC101928965, ZW10, NSMF, ENSG00000251151, XPO7, ARFGAP1, HAUS5,
FRG1, C17orf58, KLRC1, FIRRM, PIGC, FGGY, CYP4F3, SREBF2, PCBP3, FARSB, GRPEL2, GABPB2, ZHX1, RELL2, CCBE1, RPS6, ENSG00000260285, ENSG00000251680, TMEM222, EIF1AD, MLF2, LILRB3, NKX3-1, STON1-GTF2A1L, CFAP69,
OGDH, SPDL1, CLIC1, LINC02028, RBM7, BAHD1, TCAF1, EVI5L, PANK1, TNPO2, KDM5C, WWP1-AS1, ANP32B, ENSG00000280155, PRLR, LINC03040, COL6A5, ENSG00000227887, SCAF1, ANTXR2, KLC2, PIP4K2B, ALKBH3, STAG3L5P, LIMS1,
SPACA9, DYRK3, DTD1, CLSTN2, ANXA2, SNORA13, SLC6A1, AL359878.1, MCUB, POLG-DT, PCDH1, NDUFV1-DT, AC008572.1, ARHGEF37, AHSA1, BCS1L, ENSG00000254699, MIR3659, ENSG00000235084, PTTG1, TMEM130, RNA5SP481, MACROH2A2, PARP9, ENSG00000231711,
LOC124902752, ARFGAP3, CCL4, LENG8, ZBTB47, CD46, RNU4-1, AC092117.1, MTPN, MAFK, SNORD43, MGST3, PKM, TRIM56, BABAM2, RAG1, MIR5091, ENSG00000198106, MAP3K6, AAR2, FAM78B, WRAP73, MYOM3, CROCCP3, GDF11,
OSBPL1A, LRRC37B, ACCS, OR1G1, ZNF488, KCNK12, EARS2, AP000821.1, SNU13, ENSG00000267265, ZNF200, CEP95, SH3RF2, ZNF234, ENSG00000232022, MRPS27, AJUBA, AK5, PHF7, IFT140, AL160291.1, TBC1D32, TMEM38A, ENSG00000234816, ENSG00000278773,
AC010267.1, ESF1, MIR4650-1, PTPRZ1, ENSG00000148362, UBXN1, CCDC43, C1QTNF1-AS1, GRAMD1B, GRAMD1C, KRT80, GTF3C3, VPS13B, PHYKPL, CDC42EP1, ENSG00000205534, ENSG00000272556, SLC28A2-AS1, LSM14B, ZMYND15, WDR47, ADRA2C, ZCCHC4, TIAL1, REL-DT,
ENSG00000277599, ENSG00000204055, LMBR1, HCFC2, TENM3, NSMCE1-DT, MAP3K5, SYT12, LETM2, ABCA15P, AC083843.2, ZDHHC14, GMCL1, DRC4, SLC9A5, MAN1B1-DT, AC135178.4, PLD2, RBL2, CRYZ, AC084018.1, LOC100287290, HAND2-AS1, SDSL, Z95114.1,
PDGFC, DNPEP, FOXP4-AS1, NTRAS, COPZ1, RRP7A, AL392046.1, KCTD10, CDC42EP3, KSR2, AVPI1, HDAC2, TRA2A, ENSG00000236617, HAUS6, GNAO1-DT, ISY1-RAB43, SYNPO2L-AS1, AC005841.1, MCMBP, SF3B1, ELOVL1, CAPN10, CRADD-AS1, MVB12A,
P2RX4, RPL12, WIPF2, JARID2-AS1, ENSG00000235645, ENSG00000188185, GJC1, ZMIZ2, ECHDC2, ADGRG2, ENSG00000283619, ERICH1, ENSG00000270876, CHRM5, ENSG00000236056, MIR203A, SNRNP27, AKAP10, RAF1, ENSG00000270562, ZC3H12C, AL136376.1, TMEM253, ZGRF1, SBF2,
BCKDHB, NDUFC2-KCTD14, MMP2, RTF1, ARHGAP17, USP40, MT-CO1, MTPAP, MADCAM1, SEC24D, Z97653.1, ZNF865, MLLT10, GM2A, HECTD3, ENSG00000231802, AC104836.1, ENSG00000265313, RTKN, LYSMD1, ALAS1, HMGA1, ENSG00000279576, JRK, PSD3,
ABTB2, ZNF232-AS1, SLCO4A1-AS1, ENSG00000272524, SGO2, ETV3, TGS1, OBI1, KNL1, ENSG00000259522, DSCC1, SAMD4B, AC090826.2, UBTF, WRNIP1, AL590867.1, PC, PCLAF, B4GALT5, TCEA3, CARS2, PRMT5, AZIN1, AC142472.1, ERVE-5,
IQCH, NUDCD3, TLE6, ENSG00000276805, PPARGC1A, PEBP1, SCO2, RASSF8, BRI3BP, STK10, ENSG00000234678, CAPZB, FAM161B, RNU6-678P, LMX1B-DT, ENSG00000275559, POLR2G, DACT3-AS1, CTSC, LINC02709, PRKG2-AS1, ENSG00000280186, RAB3IP, PRP4K, GLIPR1L2,
SNORD35B, ADPRS, AP1S3, TINAG, DENND4B, LOC105370047, SLEAR, PLPP4, MIX23, KCTD14, AL118508.2, DYNC1I1, NFATC4, ENSG00000280194, MPHOSPH10, GRIN3B, ZNF350, DEPP1, AC091212.1, DUS4L, ARMCX3, STK32B, FGFBP3, CT66, ENSG00000225513,
LOC100420879, HSPA1L, HMCN1, TAF3, TRAPPC11, ENSG00000257763, ACOX2, RBM23, MAGEA1, SLC19A1, AC012485.1, FADS1, NUP37, NHP2, AXL, ZNF569, CRLF3, MRPL30, CFL2, ENSG00000261886, MDH1B, ATP1A3, NALT1, TMEM167B-DT, EGFR,
SPRED3, HNRNPUL1, LRRC40, H2AC12, CMTR1, TRPV4, PLK2, ENSG00000282682, CNN2, ARL8B, ENSG00000227540, PHB2, MITF, FZD3, PLAA, LINGO1, AC100793.2, NOL12, ZSCAN26, USP19, ZNF649, CRIM1, EIF2S2, ARHGAP27, TMED4,
SLC38A6, MIR6089, NCOA6, PPP1R9A, PRRC2B, TXLNB, EXT2, SLC12A5-AS1, MPV17, ENSG00000230604, CLDN15, PGAP6, ENSG00000272931, CCDC169, OVOL1, HEY1, POLR3H, CREB3, ALDH3B1, AC068672.1, LINC02691, ZC2HC1A, ACAP3, MSL2, LOC101928796,
GALNT14, BRF2, BCAN-AS2, ORAI3, C19orf33, ENSG00000279283, ZMIZ1-AS1, HBM, ENSG00000270090, ENSG00000229498, SNX30-DT, INSL6, PRPF6, TP53INP2, FOXI3, RBMS2, AC008735.2, SNHG3, BLVRA, FNDC3B, TSC1, FMNL1, OSGEPL1, LINC00921, MRPS31,
AC005606.2, SPATA13, CLUHP3, ATL3, ENSG00000259251, FUT9, IQSEC1, POR, FOXL1, RBM25, PRUNE1, PCP4, GNRHR2, RNU2-17P, RGS9, SEPTIN11, TUBA4A, RNF157-AS1, UST, IQCC, AL021878.2, ARL16, ENSG00000206120, SEC24A, ADGRL1,
RABEPK, ARPC2, RNF32, MYO10, ENSG00000279123, GPR180, ZNHIT2, ZNF384, ENSG00000260927, TNFRSF10C, HTR7P1, AC087388.1, MIR96, PES1, ACTN1-DT, ATM, CACNG2, SMIM13, ENSG00000273025, SP4, SOCS5, SNORD95, NLRP14, PRELID1, SERTAD3-AS1,
SELENBP1, SNORD115-3, PHF5A, LINC03041, PSMD3, RILP, CDH5, NPM3, ENSG00000281501, PRDX4, PATZ1, RNF11, EOLA1-DT, AP1G1, EEF1A1, JADE1, LINC00240, LINC01132, HIGD2A, ADRM1, SMG8, AL139384.2, ENSG00000258924, CXCR4, RALY,
ENSG00000260123, ZEB2, TRIM44, URB1, RNA5SP180, ENSG00000278891, BARX1-DT, MTMR2, MARCKS, AL512598.1, RHOV, PPM1A, ENSG00000272888, DARS1-AS1, KTN1, UBL5, SEC11C, DDB1, PHYH, KIF16B, SPICE1, ENSG00000256128, EMG1-1, GTF3C2, ANKRD54,
FOXM1, TFIP11, GFM2, TMEM87A, ZNF506, SLC25A25, KCNB2, ZNFX1, TMEM187, ENSG00000261606, RHOBTB3, NFE2L1, KCNQ3, RAVER1, STAMBP, BTF3, LYPLA2, GBP5, ARL6IP4, RNU2-32P, LINC00853, SAMD15, PSAT1, DAGLA, RRP1B,
AC009097.4, ENSG00000188459, ENSG00000248015, RNF31, ZNF76, ZNF236-DT, ENSG00000279255, AL008635.1, CAPN2, ACTMAP, ANKRD31, AC084018.2, TRMT10B, ATG9A, PGLS-DT, IQCK, WDR17, DMTF1-AS1, PRSS51, CCDC102A, AC002470.1, RNVU1-27, SEMA4G, AC064807.3, ENSG00000237753,
SPRYD4, NTSR1, RPL5, MRPL4, TAF11, HOXA9, HGS, AIMP2, FRG1JP, CD99, PTPN18, LINC01607, ATP6V1H, ENSG00000228350, VWA3B, ECI1, ACTL6A, YAP1, WNT9A, LZTS2, ZBTB20-AS4, HSD17B1-AS1, TTYH1, NUP58, CSTF2,
AL590714.1, SLIRP, BPNT1, EWSAT1, ENSG00000232445, BRICD5, DNAJC16, PLCXD1, ENSG00000226570, BRAF, ENSG00000274293, SNTA1, ENSG00000176654, CEBPA, POLR1C, AKT1, KIFC1, HIVEP3, PSORS1C1, FGF7, ZNF554, GORAB, YOD1, USP27X-DT, INTS6L,
RNPEPL1, TYSND1, DDX60, B4GALT4, ENSG00000232504, METTL18, ENSG00000230690, GPSM3, PITPNB, CDC42EP4, AGFG2, RNY1, TMCO4, AC092171.4, ENSG00000232104, ZNF212, LINC02846, AATBC, ZKSCAN2, ERMP1, DNAAF19, IRX5, KCP, SNX12, TMEM39A,
ZNF740, AC093620.1, GPC4, SELPLG, CEP72, METTL9, ENSG00000229766, PPP1R8, MPDU1, FZD5, TEAD1, AC007563.2, LINC02723, UBAP2L, ALG12, C6orf47, FGF13-AS1, ETAA1, TRAK2, SH3GL1, CD164, MXI1, VPS13D, DNAAF9, ST6GAL2,
DLC1, BCL2L12, KLF6, SUDS3, VOPP1, DYNC2H1, GRB14, MFSD11, ENSG00000219487, MED7, AF106564.1, DUSP22, SBDSP1, CRISPLD1, GPNMB, ADO, RETSAT, CDK11A, TRBV12-2, KLK13, NAB1, AC011474.2, PPP1R13B-DT, BIRC2, TTC9-DT,
PTMS, ENSG00000238045, NQO2-AS1, ODAD4, UBXN10, PAOX, MIR2116, JARID2, REXO1, WDR11, YBEY, AURKA, VEGFB, OMP, ZNF843, HDAC8, ENSG00000249363, COX8A, KRTDAP, GPHA2, DHX33, PRKDC, SKIDA1, THBS3, RAB33B-AS1
